Organism: Xenopus laevis
Source: Alliance of Genome Resources disease annotations
Evidence codes: IEA electronic annotation

Associated genes (1):
- lhb.L (luteinizing hormone subunit beta L homeolog): implicated via orthology, IEA based on LHB (Hsa)

Disease: hypogonadotropic hypogonadism 23 with or without anosmia
A hypogonadotropic hypogonadism that has material basis in homozygous or compound heterozygous mutation in the LHB gene on chromosome 19q13.
Identifier: DOID:0090091
Synonyms: 46,XY disorder of sex development due to LHB deficiency; 46,XY disorder of sex development due to luteinizing hormone subunit beta deficiency; 46,XY DSD due to LHB deficiency; 46,XY DSD due to luteinizing hormone subunit beta deficiency; fertile eunuch syndrome; HH23
Parent terms: is a autosomal recessive disease; is a hypogonadotropic hypogonadism; is a syndrome; is a eunuchism
